# Alveolar macrophage, Lung, Lung Adenocarcinoma

Organism: Homo sapiens
Source: CellMarker 2.0
Tissue: Lung
Condition: Lung Adenocarcinoma

Marker genes (7):
- APOC1 (apolipoprotein C1): experiment (PMID 34663877)
- C1QA (complement C1q A chain): experiment (PMID 34663877)
- CD68 (CD68 molecule): experiment (PMID 34663877)
- FABP4 (fatty acid binding protein 4): experiment (PMID 34663877)
- LYZ (lysozyme): experiment (PMID 34663877)
- MARCO (macrophage receptor with collagenous structure): experiment (PMID 34663877)
- MCEMP1 (mast cell expressed membrane protein 1): experiment (PMID 35140113)

Cell Ontology: CL:0000583
Papers: Single-cell RNA sequencing reveals distinct tumor microenvironmental patterns in lung adenocarcinoma. Oncogene 2021 (PMID 34663877) | Single-cell transcriptome analysis revealed a suppressive tumor immune microenvironment in EGFR mutant lung adenocarcinoma. Journal for immunotherapy of cancer 2022 (PMID 35140113)
